microRNA set: Colon carcinoma
Species: Rattus norvegicus
Database: miEAA, MNDR precursor

microRNAs (1):
rno-mir-155
